Organism: Caenorhabditis elegans
Source: Gene Ontology annotations
Aspect: molecular function
Evidence codes: IBA biological aspect of ancestor; IDA direct assay; IEA electronic annotation; IGI genetic interaction; IMP mutant phenotype

Genes annotated directly (3):
- uggt-2: enables, IEA; IBA
- uggt-1: enables, IGI with PomBase:SPBPJ4664.06 PMID:22073243; IMP PMID:22073243; IEA; IBA
- let-268 (Procollagen-lysine,2-oxoglutarate 5-dioxygenase): enables, IDA PMID:11896059

GO term: UDP-glucose:glycoprotein glucosyltransferase activity
Catalysis of the addition of UDP-glucose on to asparagine-linked (N-linked) oligosaccharides of the form Man7-9GlcNAc2 on incorrectly folded glycoproteins.
Identifier: GO:0003980
Synonyms: UGGT activity
Parent terms: is a UDP-glucosyltransferase activity
